microRNA set: AUGUAGU
Species: Rattus norvegicus
Database: miEAA, miRBase Seed family mature

microRNAs (1):
- rno-miR-380-3p
